Gene set: slc19a3
Organism: Homo sapiens
Source: Harmonizome dataset GeneRIF Biological Term Annotations
Set type: biological term
Association: gene-biological term associations from literature-supported statements describing functions of genes
Measurement: association by literature curation
solute carrier family 19 (thiamine transporter), member 3. This gene encodes a ubiquitously expressed transmembrane thiamine transporter that lacks folate transport activity. Mutations in this gene cause biotin-responsive basal ganglia disease (BBGD); a recessive disorder manifested in childhood that progresses to chronic encephalopathy, dystonia, quadriparesis, and death if untreated. Patients with BBGD have bilateral necrosis in the head of the caudate nucleus and in the putamen. Administration of high doses of biotin in the early progression of the disorder eliminates pathological symptoms while delayed treatment results in residual paraparesis, mild mental retardation, or dystonia. Administration of thiamine is ineffective in the treatment of this disorder. Experiments have failed to show that this protein can transport biotin. Mutations in this gene also cause a Wernicke's-like encephalopathy.[provided by RefSeq, Jan 2010] (NCBI Entrez Gene Database, 80704)

Genes (2):
- SLC19A2 (solute carrier family 19 member 2)
- SLC19A3 (solute carrier family 19 member 3)
